LHX4 (LIM homeobox 4)
Homo sapiens, GTRD 20.06

Method: at least one ChIP-seq meta-cluster of the factor in the promoter, -1000 to +100 bp from the transcription start site

Bound genes (11):
- ANXA2 (annexin A2)
- ARIH1 (ariadne RBR E3 ubiquitin protein ligase 1)
- ENSG00000262352
- ENSG00000274446
- ENSG00000279611
- GALNT6 (polypeptide N-acetylgalactosaminyltransferase 6)
- MIR4697HG
- RAB7B (RAB7B, member RAS oncogene family)
- RNA5SP400 (RNA, 5S ribosomal pseudogene 400)
- SEMA4D (semaphorin 4D)
- TSC22D4 (TSC22 domain family member 4)
